DNA polymerase binding
Mus musculus, Gene Ontology annotations

Binding to a DNA polymerase.

Identifier: GO:0070182
Parent terms: is a enzyme binding
Aspect: molecular function
Evidence codes: IBA biological aspect of ancestor; IEA electronic annotation; IPI physical interaction; ISO sequence orthology

Genes annotated directly (9):
- Cdk2ap1 (cyclin dependent kinase 2 associated protein 1): enables, ISO
- Cdt1 (chromatin licensing and DNA replication factor 1): enables, IBA
- Fancd2 (Fanconi anemia, complementation group D2): enables, IBA; IEA; ISO
- Hnrnpa2b1 (heterogeneous nuclear ribonucleoprotein A2/B1): enables, ISO
- Ncoa2 (nuclear receptor coactivator 2): enables, ISO
- Pold2 (polymerase (DNA directed), delta 2, regulatory subunit): enables, IEA
- Ptges3 (prostaglandin E synthase 3): enables, IPI with UniProtKB:O14746 (part of telomerase holoenzyme complex assembly) PMID:10197982; IEA; ISO
- Rtel1 (regulator of telomere elongation helicase 1): enables, IPI with Pold1 PMID:24115439; IBA
- Smarca4 (SWI/SNF related, matrix associated, actin dependent regulator of chromatin, subfamily a, member 4): enables, IPI with Tert PMID:19571879; IEA; ISO

Genes annotated directly: enables, IEA; ISO (14):
Acd, Fanci, Hmgb1, Hsp90aa1, Hsp90ab1, Lonp1, Nabp2, Nat10, Nhej1, Paxx, Pcna, Polg2, Rad51, Smg6
